Organism: Gallus gallus
Source: Gene Ontology annotations
Aspect: cellular component
Evidence codes: IEA electronic annotation

Genes annotated directly (3):
- CLU (clusterin): located in, IEA
- NEFH (neurofilament heavy polypeptide): located in, IEA
- PICALM (phosphatidylinositol binding clathrin assembly protein): located in, IEA

GO term: neurofibrillary tangle
Intracellular mass of paired, helically wound protein filaments (also called PHF) lying in the cytoplasm of neuronal cell bodies and neuritic cell processes. Neurofibrillary tangles contain an abnormally phosphorylated form of a microtubule-associated protein, tau. The shape of these inclusions may resemble a flame or a star.
Identifier: GO:0097418
Parent terms: is a inclusion body
